Curated gene-disease associations, DisGeNET
Organism: Homo sapiens
Each line gives the genes, then the name.

CYP11B1 -> 11-Beta-hydroxylase deficiency
SOX5 -> 12p12.1 microdeletion syndrome
HMGA2, LEMD3 -> 12q14 microdeletion syndrome
FOXG1 -> 14q11.2 microduplication syndrome
FOXG1 -> 14q12 microdeletion syndrome
SIN3A -> 15q24 Microdeletion
ANKRD11 -> 16q24.3 microdeletion syndrome
CYP17A1 -> 17,20-Lyase Deficiency, Isolated
HSD17B3 -> 17-Hydroxysteroid Dehydrogenase Deficiency
RAI1 -> 17p11.2 Monosomy
DPYD -> 1p21.3 microdeletion syndrome
NFIA -> 1p31p32 microdeletion syndrome
HNRNPU -> 1q44 microdeletion syndrome
NADK2, DECR1 -> 2,4-Dienoyl-CoA Reductase Deficiency
APRT -> 2,8-Dihydroxyadenine Urolithiasis
DHTKD1 -> 2-AMINOADIPIC 2-OXOADIPIC ACIDURIA
ACADSB -> 2-Methylbutyryl-CoA Dehydrogenase Deficiency
HSD17B10 -> 2-methyl-3-hydroxybutyric aciduria
EBP -> 2-succinyl-5-enolpyruvyl-6-hydroxy-3-cyclohexene-1-carboxylic-acid synthase activity
BMP2 -> 20p12.3 microdeletion syndrome
SHANK3, INS -> 22q13.3 Deletion Syndrome
PREPL, CAMKMT -> 2p21 microdeletion syndrome without cystinuria
MBD5 -> 2q23.1 microdeletion syndrome
SATB2 -> 2q33.1 microdeletion syndrome
HSD3B2 -> 3 beta-Hydroxysteroid dehydrogenase deficiency
AUH -> 3-@METHYLGLUTACONIC ACIDURIA, TYPE I
DNAJC19 -> 3-@METHYLGLUTACONIC ACIDURIA, TYPE V
HMGCS2 -> 3-Hydroxy-3-Methylglutaryl-CoA Synthase 2 Deficiency
HADH -> 3-Hydroxyacyl-CoA Dehydrogenase Deficiency
SERAC1 -> 3-METHYLGLUTACONIC ACIDURIA WITH DEAFNESS, ENCEPHALOPATHY, AND LEIGH-LIKE SYNDROME
TIMM50 -> 3-METHYLGLUTACONIC ACIDURIA, TYPE IX
HTRA2 -> 3-METHYLGLUTACONIC ACIDURIA, TYPE VIII
AUH -> 3-Methylglutaconic aciduria type 1
TAZ -> 3-Methylglutaconic aciduria type 2
OPA3, MICOS13 -> 3-Methylglutaconic aciduria type 3
PHGDH -> 3-Phosphoglycerate dehydrogenase deficiency
MCCC1, MCCC2 -> 3-methylcrotonyl CoA carboxylase 1 deficiency
MCCC2 -> 3-methylcrotonyl CoA carboxylase 2 deficiency
DNAJC19 -> 3-methylglutaconic aciduria type 5
CLPB -> 3-methylglutaconic aciduria type 7
